cytoplasmic microtubule
Danio rerio, Gene Ontology annotations

Any microtubule in the cytoplasm of a cell.

Identifier: GO:0005881
Parent terms: is a microtubule; part of cytoplasm
Child terms with annotated genes: astral microtubule (1); axonemal microtubule (17)
Aspect: cellular component
Evidence codes: IBA biological aspect of ancestor; IEA electronic annotation; ISS sequence or structural similarity

Genes annotated directly (8):
- clmpa (CXADR like cell adhesion molecule a): located in, IEA
- reep2 (receptor accessory protein 2): is active in, IBA | located in, ISS
- selenos (selenoprotein S): located in, ISS
- apc (APC regulator of WNT signaling pathway): colocalizes with, IBA
- clmpb (CXADR like cell adhesion molecule b): located in, IEA
- arl3b (ARF like GTPase 3b): located in, ISS
- clasp2 (cytoplasmic linker associated protein 2): is active in, IBA | located in, ISS
- apc2 (APC regulator of WNT signaling pathway 2): colocalizes with, IBA

Genes annotated directly: is active in, IBA (10):
mapre1b, reep1, mapre3a, enkd1, mapre1a, cfap96, snphb, snpha, reep3b, mapre3b

Further genes annotated to more specific terms (18):
cep162, cfap107, cfap126, cfap161, cfap20, cfap206, cfap210, cfap276, cfap53, cimip2b, efhb, efhc2, enkur, ift70, map9, nme7, pierce1, spag8
